Organism: Homo sapiens
Source: MSigDB 2026.2.Hs, Human Phenotype Ontology

Members (201):
BRWD1, FANCM, SPATA22, NSMF, KCNU1, FANCE, CCDC146, SYCP3, DUSP6, FANCL, NLRP2, STK33, SEPTIN12, DAZ4, FBXO43, RBBP7, LHB, DNHD1, NR5A1, NLRP7, ERCC4, CFAP61, SPINK2, HNF1B, WDR11,
ANTXR1, M1AP, RAD51C, DDX3Y, FGF17, SUN5, CFAP65, PANX1, VAMP7, DHX37, DRC1, CCIN, TACR3, BPY2, SYCE1, CHD7, USP9Y, FGFR1, PATL2, CFAP221, MRAP, ZMYND15, PRKAR1A, TSPY1, HS6ST1,
TXNRD2, TERB2, TEX15, FANCI, EMX2, BRIP1, PNLDC1, MSH5, HSD3B2, PDHA2, WT1, TEX14, SRY, KASH5, ALMS1, HSFY1, BRCC3, TAC3, HFE, FSHB, MOS, UBE2T, DNAH17, RNF212, PROKR2,
SPAG17, MAD2L2, WWOX, VCY, CFAP70, CATSPER1, BRCA2, KDM5D, DNAH10, POR, SYCP2, GCNA, FANCC, NLRP5, ZFP36L2, SOHLH1, SOX9, ADGRG2, KISS1, CHEK1, OCRL, MAP3K1, CYLC1, SHOC1, ARMC12,
NR0B1, TAF4B, DAZ3, MC2R, ZFPM2, TUBB8, NUP210L, NANOS1, CDY1, CNBP, ARMC2, DAZ2, DZIP1, KISS1R, FGFR3, SEMA3A, DAZ1, CEP19, DCAF17, TEX11, ANK1, TEKT3, STRC, FANCB, CFAP91,
FANCD2, FANCF, HJV, TDRD9, SCP2, KIT, BMP2, AR, MEIOB, WNT4, FKBP6, PALB2, C14orf39, PDE11A, RPS4Y2, KPNA7, NNT, ZSWIM7, NR3C1, CT55, CDY2A, GBA1, CDC20, SLX4, CFAP20,
CFAP47, GNRH1, RBMY1A1, SPRY4, FANCA, CCDC34, BCL10, ATM, MOV10L1, RAD51, POC1A, XRCC2, FGF8, CLDN2, FANCG, STK11, MSH4, AK9, PMFBP1, STAR, LRRC23, BLM, ATG4D, MCM8, WEE2,
FAAP100, TLE6, KLHL10, IFT74, STEAP3, NHLH2, GATA4, SLC29A3, CFAP54, GNRHR, TERB1, CFTR, CATIP, PROK2, PADI6, CATSPER2, XKRY, DNAH12, CFAP57, RFWD3, LHCGR, STAG3, RPL10L, ANOS1, BRCA1,
DNAH9

Gene set: HP_ABNORMAL_SPERMATOGENESIS
Abnormal spermatogenesis. Incomplete maturation or aberrant formation of the male gametes. [https://orcid.org/0000-0002-0736-9199, MP:0001156]
Exact source: HP:0008669
